uterine carcinosarcoma (part 1 of 2)
Homo sapiens, Rat Genome Database disease ontology annotations

A uterine body mixed cancer that has material basis in both endometrial carcinoma and sarcoma.

Identifier: DOID:6171
Synonyms: Carcinosarcoma of uterus; malignant mixed mesodermal (Mullerian) tumor; malignant mixed Mullerian tumor; Malignant mixed Mullerian tumour of uterus; mixed mesodermal (Mullerian) tumor; mixed mullerian sarcoma of uterus
Parent terms: is a uterine body mixed cancer; is a carcinosarcoma
Evidence codes: EXP inferred from experiment; IAGP association of genotype and phenotype; IEP expression pattern

Genes annotated directly (309):
- TPI1 (triosephosphate isomerase 1): IAGP from ClinVar PMID:25741868
- RYR3: IAGP from ClinVar; IAGP from ClinVar PMID:25741868
- TRIP11: IAGP from ClinVar PMID:25741868
- COL6A1: IAGP from ClinVar PMID:25741868
- RUNX2: IAGP from ClinVar; IAGP from ClinVar PMID:25741868
- NSMF: IAGP from ClinVar PMID:25741868
- CAPN3: IAGP from ClinVar PMID:10330340
- CDK5RAP2: IAGP from ClinVar PMID:25741868
- SNX10: IAGP from ClinVar PMID:25741868
- ZFYVE27: IAGP from ClinVar; IAGP from ClinVar PMID:16826525
- GFM1: IAGP from ClinVar PMID:25741868
- SLC25A24: IAGP from ClinVar PMID:25741868
- PRKG1: IAGP from ClinVar PMID:25741868
- DHODH: IAGP from ClinVar PMID:25741868
- STAT3: IAGP from ClinVar; IAGP from ClinVar PMID:25741868
- RARS2: IAGP from ClinVar PMID:25741868
- SHOX: IAGP from ClinVar PMID:12362035
- P3H1: IAGP from ClinVar; IAGP from ClinVar PMID:25741868
- MMAB: IAGP from ClinVar PMID:25741868
- CPT1A: IAGP from ClinVar PMID:25741868
- TGFB1: IAGP from ClinVar PMID:25741868
- MYLK: IAGP from ClinVar PMID:24033266
- ACOT9: IAGP from ClinVar PMID:25741868
- MAGT1: IAGP from ClinVar PMID:25741868
- CDIN1: IAGP from ClinVar; IAGP from ClinVar PMID:25741868
- KANK1: IAGP from ClinVar PMID:25741868
- RAB11FIP5: IAGP from ClinVar PMID:28492532
- TAF1: IAGP from ClinVar PMID:25741868
- DNAJC13: IAGP from ClinVar; IAGP from ClinVar PMID:25741868
- TNXB: IAGP from ClinVar PMID:24033266
- ANO3: IAGP from ClinVar PMID:25741868
- MEGF10: IAGP from ClinVar PMID:24033266
- PDHA1: IAGP from ClinVar PMID:25741868
- COL1A1: IAGP from ClinVar; IAGP from ClinVar PMID:11317364
- DCTN1: IAGP from ClinVar PMID:19506225
- TAF15: IAGP from ClinVar; IAGP from ClinVar PMID:25741868
- COL7A1: IAGP from ClinVar PMID:19814614
- SAMD11: IAGP from ClinVar PMID:25741868
- ANO10: IAGP from ClinVar PMID:25741868
- KIF11: IAGP from ClinVar; IAGP from ClinVar PMID:25741868
- HERC1: IAGP from ClinVar PMID:25741868
- MYH7: IAGP from ClinVar PMID:24033266
- TRAPPC9: IAGP from ClinVar PMID:25741868
- INSL3 (insulin like 3): IAGP from ClinVar PMID:25741868
- TRMU: IAGP from ClinVar PMID:25741868
- CYP2D6: IAGP from ClinVar PMID:15159443
- LTBP2: IAGP from ClinVar PMID:28492532
- RPS29: IAGP from ClinVar PMID:25741868
- BICRA: IAGP from ClinVar; IAGP from ClinVar PMID:25741868
- MUSK: IAGP from ClinVar PMID:25741868
- DMD: IAGP from ClinVar PMID:23757202
- PIGA: IAGP from ClinVar PMID:10087994
- AP5Z1: IAGP from ClinVar; IAGP from ClinVar PMID:25741868
- AKT1: IAGP from ClinVar PMID:25741868
- NDUFV1 (NADH:ubiquinone oxidoreductase core subunit V1): IAGP from ClinVar PMID:25741868
- DMXL2: IAGP from ClinVar PMID:25741868
- DNAJC21: IAGP from ClinVar PMID:25741868
- HADHB: IAGP from ClinVar PMID:25741868
- ITPR1: IAGP from ClinVar PMID:25741868
- ANXA11: IAGP from ClinVar PMID:25741868
- EIF4G1: IAGP from ClinVar PMID:25741868
- ARSL: IAGP from ClinVar PMID:25741868
- CIB1 (calcium and integrin binding 1): IAGP from ClinVar PMID:25741868
- GP6: IAGP from ClinVar PMID:25741868
- ITGA7: IAGP from ClinVar PMID:28492532
- SERPINI1: IAGP from ClinVar PMID:25741868
- STRC: IAGP from ClinVar PMID:24033266
- BIRC2: IAGP from ClinVar PMID:25741868
- MED13L: IAGP from ClinVar PMID:25741868
- KATNIP: IAGP from ClinVar PMID:25741868
- ARL13B: IAGP from ClinVar PMID:25741868
- ANKRD26: IAGP from ClinVar PMID:25741868
- WT1 (WT1 transcription factor): IAGP from ClinVar PMID:25741868
- RAB3GAP2: IAGP from ClinVar; IAGP from ClinVar PMID:25741868
- TDP1: IAGP from ClinVar; IAGP from ClinVar PMID:25741868
- KANSL1: IAGP from ClinVar PMID:25741868
- CD101 (CD101 molecule): IAGP from ClinVar PMID:25741868
- TMPRSS11E: IAGP from ClinVar PMID:25741868
- PIGN: IAGP from ClinVar PMID:25741868
- TTN: IAGP from ClinVar PMID:23861362; IAGP from ClinVar PMID:25741868
- FTCD: IAGP from ClinVar PMID:25741868
- PIEZO1: IAGP from ClinVar; IAGP from ClinVar PMID:25741868
- CNTN4: IAGP from ClinVar PMID:25741868
- WDR35: IAGP from ClinVar PMID:25741868
- CACNA1F: IAGP from ClinVar PMID:28341476
- CNTN6: IAGP from ClinVar PMID:25741868
- COL9A3: IAGP from ClinVar PMID:25741868; IAGP from ClinVar PMID:28492532
- LAMC3: IAGP from ClinVar PMID:25741868
- CIT: IAGP from ClinVar PMID:25741868
- CASZ1: IAGP from ClinVar PMID:25741868
- KIF5A: IAGP from ClinVar PMID:25741868
- ALDH18A1 (aldehyde dehydrogenase 18 family member A1): IAGP from ClinVar PMID:25741868
- COG2: IAGP from ClinVar; IAGP from ClinVar PMID:25741868
- SETD5: IAGP from ClinVar PMID:25741868
- UNC13D: IAGP from ClinVar PMID:24033266
- GEN1: IAGP from ClinVar; IAGP from ClinVar PMID:25741868
- FRAS1 (Fraser extracellular matrix complex subunit 1): IAGP from ClinVar; IAGP from ClinVar PMID:25741868
- NUP93: IAGP from ClinVar PMID:25741868
- CTDP1: IAGP from ClinVar PMID:25741868
- TMEM237 (transmembrane protein 237): IAGP from ClinVar PMID:25741868
- COASY: IAGP from ClinVar PMID:25741868
- TMEM126A: IAGP from ClinVar PMID:25741868
- HIBCH: IAGP from ClinVar PMID:25741868
- FREM2: IAGP from ClinVar; IAGP from ClinVar PMID:25741868
- GSN: IAGP from ClinVar PMID:25741868
- STAT2: IAGP from ClinVar PMID:25741868
- NFKB2: IAGP from ClinVar PMID:24033266
- TGM1: IAGP from ClinVar PMID:25741868
- PHGDH: IAGP from ClinVar PMID:25741868
- ZAP70 (zeta chain of T cell receptor associated protein kinase 70): IAGP from ClinVar PMID:25741868
- CDC14A: IAGP from ClinVar PMID:24033266
- BGN: IAGP from ClinVar PMID:25741868
- FERMT3: IAGP from ClinVar PMID:24033266
- LACC1: IAGP from ClinVar; IAGP from ClinVar PMID:25741868
- POLQ: IAGP from ClinVar; IAGP from ClinVar PMID:25741868
- COL5A1: IAGP from ClinVar; IAGP from ClinVar PMID:25741868
- IFT43: IAGP from ClinVar PMID:16199547
- GPT2: IAGP from ClinVar PMID:25741868
- OTX1: IAGP from ClinVar PMID:28492532
- COL9A1: IAGP from ClinVar; IAGP from ClinVar PMID:25741868
- COL4A2: IAGP from ClinVar PMID:22209247; IAGP from ClinVar PMID:25741868
- ZFPM2: IAGP from ClinVar PMID:25741868
- MYO15A: IAGP from ClinVar PMID:24033266; IAGP from ClinVar PMID:25741868
- SLC22A14 (solute carrier family 22 member 14): IAGP from ClinVar PMID:25741868
- FAM20C: IAGP from ClinVar; IAGP from ClinVar PMID:25741868
- TRPV4: IAGP from ClinVar PMID:25741868
- CD33: IAGP from ClinVar PMID:25741868
- POT1: IAGP from ClinVar PMID:25741868
- WDR36: IAGP from ClinVar; IAGP from ClinVar PMID:28492532
- CHRNB1: IAGP from ClinVar PMID:18414213
- CEP120: IAGP from ClinVar PMID:25741868
- NDRG1: IAGP from ClinVar PMID:25741868
- CEP63: IAGP from ClinVar; IAGP from ClinVar PMID:18414213
- PAFAH1B1: IAGP from ClinVar PMID:25741868
- NPRL3: IAGP from ClinVar PMID:28492532
- SORD: IAGP from ClinVar PMID:25741868
- DLD: IAGP from ClinVar PMID:25741868
- TRRAP: IAGP from ClinVar; IAGP from ClinVar PMID:25741868
- TBC1D24: IAGP from ClinVar PMID:24033266
- ATP2B2: IAGP from ClinVar PMID:25741868
- OTOGL: IAGP from ClinVar; IAGP from ClinVar PMID:24033266
- EIF2B2: IAGP from ClinVar; IAGP from ClinVar PMID:25741868
- FLAD1 (flavin adenine dinucleotide synthetase 1): IAGP from ClinVar PMID:25741868
- CLCN1: IAGP from ClinVar PMID:25741868
- NCOR2: IAGP from ClinVar; IAGP from ClinVar PMID:25741868
- CEP164: IAGP from ClinVar PMID:25741868
- FN1: IAGP from ClinVar; IAGP from ClinVar PMID:28492532
- TNNT1: IAGP from ClinVar; IAGP from ClinVar PMID:25741868
- MORC2: IAGP from ClinVar PMID:25741868
- MAP3K1: IAGP from ClinVar PMID:25741868
- CCNF: IAGP from ClinVar PMID:25741868
- MAPK8IP3: IAGP from ClinVar PMID:25741868
- PMS1: IAGP from ClinVar PMID:28492532
- C3 (complement C3): IAGP from ClinVar PMID:25741868; IAGP from ClinVar PMID:28492532
- IDH3A: IAGP from ClinVar PMID:25741868
- ABCA1: IAGP from ClinVar; IAGP from ClinVar PMID:10431237
- NUP155: IAGP from ClinVar; IAGP from ClinVar PMID:25741868
- FREM1: IAGP from ClinVar; IAGP from ClinVar PMID:25741868
- ERBB4: IAGP from ClinVar; IAGP from ClinVar PMID:25741868
- GANAB: IAGP from ClinVar PMID:25741868
- DRC4: IAGP from ClinVar PMID:28492532
- TOR1AIP1: IAGP from ClinVar PMID:25741868
- SIK1: IAGP from ClinVar PMID:25741868
- LAMA5: IAGP from ClinVar PMID:25741868
- WNK4: IAGP from ClinVar PMID:25741868
- VPS13B: IAGP from ClinVar; IAGP from ClinVar PMID:16648375
- NRXN2: IAGP from ClinVar PMID:25741868
- SLC39A7: IAGP from ClinVar PMID:25741868
- PROM1: EXP from CTD PMID:21919130
- COL12A1: IAGP from ClinVar PMID:25741868
- PALB2: IAGP from ClinVar PMID:17200672
- CEP290: IAGP from ClinVar; IAGP from ClinVar PMID:16199547
- RPGR: IAGP from ClinVar PMID:24033266
- ALG8: IAGP from ClinVar PMID:25741868
- PRDM5: IAGP from ClinVar PMID:25741868
- COL13A1: IAGP from ClinVar; IAGP from ClinVar PMID:25741868
- NEB: IAGP from ClinVar PMID:25203624; IAGP from ClinVar PMID:25741868
- CTPS1: IAGP from ClinVar PMID:25741868
- ADAMTS10: IAGP from ClinVar PMID:25741868
- BRIP1: IAGP from ClinVar; IAGP from ClinVar PMID:25741868
- LDB3 (LIM domain binding 3): IAGP from ClinVar PMID:25741868
- DBT: IAGP from ClinVar PMID:25741868
- ACVRL1: IAGP from ClinVar PMID:25741868
- COL6A3: IAGP from ClinVar; IAGP from ClinVar PMID:18414213
- LAT: IAGP from ClinVar PMID:25741868
- NBAS: IAGP from ClinVar; IAGP from ClinVar PMID:25741868
- B4GALNT1: IAGP from ClinVar PMID:25741868
- JAK3: IAGP from ClinVar PMID:25741868
- AGAP3: IAGP from ClinVar; IAGP from ClinVar PMID:25741868
- FGD4: IAGP from ClinVar; IAGP from ClinVar PMID:25741868
- GSR: IAGP from ClinVar PMID:25741868
- OTOF: IAGP from ClinVar PMID:19250381
- CACNA1C: IAGP from ClinVar PMID:25741868
- SMARCAL1: IAGP from ClinVar PMID:25741868
- DYSF: IAGP from ClinVar; IAGP from ClinVar PMID:25741868
- EGLN3: IAGP from ClinVar PMID:25741868
- SZT2: IAGP from ClinVar PMID:25741868
- HIRA: IAGP from ClinVar PMID:25741868
- LAMA1 (laminin subunit alpha 1): IAGP from ClinVar; IAGP from ClinVar PMID:25741868
- ERCC6: IAGP from ClinVar PMID:25741868
- RNASEH1: IAGP from ClinVar PMID:25741868
- TCF20 (transcription factor 20): IAGP from ClinVar; IAGP from ClinVar PMID:25741868
- DNAH11: IAGP from ClinVar; IAGP from ClinVar PMID:24033266
- TCOF1: IAGP from ClinVar PMID:25741868
- SRP72: IAGP from ClinVar PMID:25741868
- DNAAF1: IAGP from ClinVar PMID:24033266
- ANKRD1: IAGP from ClinVar PMID:25741868
- PDGFRA: IAGP from ClinVar; IAGP from ClinVar PMID:20169295
- NDUFAF5: IAGP from ClinVar; IAGP from ClinVar PMID:25741868
- UCHL1: IAGP from ClinVar PMID:25741868
- EFTUD2: IAGP from ClinVar PMID:25741868
- DIAPH1: IAGP from ClinVar PMID:24033266
- XRCC4: IAGP from ClinVar PMID:28492532
- LIG1: IAGP from ClinVar; IAGP from ClinVar PMID:24033266
- CWF19L1 (CWF19 like cell cycle control factor 1): IAGP from ClinVar; IAGP from ClinVar PMID:25741868
- TNNI2: IAGP from ClinVar PMID:25741868
- STRA6: IAGP from ClinVar; IAGP from ClinVar PMID:25741868
- MME: IAGP from ClinVar PMID:25741868
- FMN1: IAGP from ClinVar; IAGP from ClinVar PMID:25741868; IAGP from ClinVar PMID:28492532
- CARS2: IAGP from ClinVar; IAGP from ClinVar PMID:25741868
- ALPK3: IAGP from ClinVar PMID:24033266
- RAPSN: IAGP from ClinVar PMID:25741868
- NOP10: IAGP from ClinVar PMID:25741868
- TXNL4A: IAGP from ClinVar PMID:25741868
- PTPRO: IAGP from ClinVar PMID:25741868
- LRP5: IAGP from ClinVar PMID:15024691
- WASHC5: IAGP from ClinVar; IAGP from ClinVar PMID:25741868
- SRPK2: IAGP from ClinVar; IAGP from ClinVar PMID:25741868
- LMF1: IAGP from ClinVar PMID:25741868
- AIRE: IAGP from ClinVar PMID:25741868
- EIF2B3 (eukaryotic translation initiation factor 2B subunit gamma): IAGP from ClinVar; IAGP from ClinVar PMID:25741868
- RET: IAGP from ClinVar PMID:24033266
- CYCS: IAGP from ClinVar PMID:25741868
- DOCK2: IAGP from ClinVar; IAGP from ClinVar PMID:25741868
- FYB1: IAGP from ClinVar PMID:25741868
- COQ8B: IAGP from ClinVar; IAGP from ClinVar PMID:25741868
- KIT: IEP PMID:17367465
- TCF3: IAGP from ClinVar PMID:25741868
- SPTAN1: IAGP from ClinVar PMID:25741868
- ADAMTS9: IAGP from ClinVar PMID:25741868
- TAP1: IAGP from ClinVar PMID:24033266
- CFAP418: IAGP from ClinVar PMID:28492532
- PDGFRB: IAGP from ClinVar PMID:25741868
- MYH11 (myosin heavy chain 11): IAGP from ClinVar PMID:25741868
- C1QC: IAGP from ClinVar PMID:25741868
- LAMA2: IAGP from ClinVar PMID:12552556
- SPAST: IAGP from ClinVar PMID:25741868
- DDOST: IAGP from ClinVar PMID:25741868
- OPA1 (OPA1 mitochondrial dynamin like GTPase): IAGP from ClinVar PMID:25741868
- AARS2: IAGP from ClinVar PMID:28492532
- CA8: IAGP from ClinVar PMID:25741868
- SYT2: IAGP from ClinVar PMID:25741868
- PITX2: IAGP from ClinVar PMID:28492532
- ALDH7A1: IAGP from ClinVar; IAGP from ClinVar PMID:25741868
- FLT4: IAGP from ClinVar; IAGP from ClinVar PMID:25741868
- SPARC: IAGP from ClinVar PMID:25741868
- CARD11: IAGP from ClinVar PMID:25741868
- SP110: IAGP from ClinVar; IAGP from ClinVar PMID:25741868
- TALDO1 (transaldolase 1): IAGP from ClinVar PMID:25741868
- ABCD4: IAGP from ClinVar PMID:25741868
- NEFH: IAGP from ClinVar PMID:25741868
- SPEG: IAGP from ClinVar; IAGP from ClinVar PMID:25741868
- TP53: IAGP from ClinVar; IAGP from ClinVar PMID:11793474
- MYBPC1: IAGP from ClinVar PMID:25741868
- LRPPRC: IAGP from ClinVar; IAGP from ClinVar PMID:31589614
- CTNND2: IAGP from ClinVar PMID:25741868
- CCN1: IAGP from ClinVar PMID:25741868
- USP9X: IAGP from ClinVar PMID:25741868
- WHRN (whirlin): IAGP from ClinVar PMID:24033266
- MYLK3: IAGP from ClinVar PMID:25741868
- LCT: IAGP from ClinVar PMID:25741868
- CDKN2A: disease progression, IEP PMID:16803529
- SPG7 (SPG7 matrix AAA peptidase subunit, paraplegin): IAGP from ClinVar PMID:16534102
- MYH14: IAGP from ClinVar PMID:24033266
- AXL: IAGP from ClinVar PMID:25741868
- SPINK5: IAGP from ClinVar; IAGP from ClinVar PMID:25741868
- ABCB6: IAGP from ClinVar PMID:25741868
- SMOC1: IAGP from ClinVar PMID:25741868
- FBN2: IAGP from ClinVar; IAGP from ClinVar PMID:18414213
- FLI1 (Fli-1 proto-oncogene, ETS transcription factor): IAGP from ClinVar PMID:25741868
- CCM2: IAGP from ClinVar PMID:25741868
- MRPL3 (mitochondrial ribosomal protein L3): IAGP from ClinVar PMID:25741868
- PEX5: IAGP from ClinVar PMID:25741868
- RB1: IAGP from ClinVar PMID:24033266
- MFN2: IAGP from ClinVar PMID:16043786
- DDX25: IAGP from ClinVar PMID:25741868
- GRIK2 (glutamate ionotropic receptor kainate type subunit 2): IAGP from ClinVar; IAGP from ClinVar PMID:25741868
- COL4A1: IAGP from ClinVar; IAGP from ClinVar PMID:22522439; IAGP from ClinVar PMID:25741868
- COL4A5 (collagen type IV alpha 5 chain): IAGP from ClinVar PMID:10094548; IAGP from ClinVar PMID:24033266
- ALDH5A1: IAGP from ClinVar PMID:28492532
- LSS: IAGP from ClinVar PMID:25741868
- CDH23: IAGP from ClinVar PMID:25741868
- SLC52A1: IAGP from ClinVar PMID:25741868
- PTGS1 (prostaglandin-endoperoxide synthase 1): IAGP from ClinVar PMID:25741868
- CPAMD8: IAGP from ClinVar; IAGP from ClinVar PMID:25741868
- AGRN: IAGP from ClinVar; IAGP from ClinVar PMID:28492532
- SLC17A5: IAGP from ClinVar PMID:25741868
- INPP5K: IAGP from ClinVar PMID:25741868
- SMARCAD1: IAGP from ClinVar; IAGP from ClinVar PMID:25741868
- IKBKB: IAGP from ClinVar PMID:25741868
- DDC: IAGP from ClinVar PMID:25741868
- SGCD: IAGP from ClinVar PMID:24033266
- CTRC: IAGP from ClinVar PMID:25741868
- ZNF268: IAGP from ClinVar PMID:25741868
- GALNS: IAGP from ClinVar PMID:25741868
- LAMB2: IAGP from ClinVar; IAGP from ClinVar PMID:25741868
- GNS: IAGP from ClinVar PMID:25741868
- TENM3: IAGP from ClinVar PMID:25741868
- NTRK1: IAGP from ClinVar PMID:25741868

Genes annotated directly: IAGP from ClinVar (2940):
A2ML1, AASDH, AATF, ABCA13, ABCA4, ABCA5, ABCA7, ABCA8, ABCB4, ABCB7, ABCC10, ABCC11, ABCC12, ABCC4, ABCC5, ABCG1, ABCG4, ABHD12, ABHD6, ABI2, ABLIM2, ABTB2, ABTB3, ACACA, ACAP1,
ACAP2, ACBD5, ACBD6, ACER3, ACOT8, ACOX1, ACOX3, ACOXL, ACP6, ACSBG1, ACSL5, ACSS2, ACSS3, ACTN2, ACTN3, ACTR2, ADAM2, ADAM22, ADAM23, ADAM33, ADAMTS1, ADAMTS13, ADAMTS14, ADAMTS16, ADAMTS17,
ADAMTS19, ADAMTS20, ADAMTS7, ADAMTSL1, ADAMTSL3, ADAP1, ADAR, ADCY1, ADCY2, ADCY5, ADCY7, ADGB, ADGRB3, ADGRE1, ADGRE2, ADGRG2, ADGRL2, ADGRL3, ADGRV1, ADH5, ADHFE1, AGAP1, AGBL3, AGMO, AGO2,
AGPS, AHCTF1, AHI1, AHR, AIMP2, AKAP10, AKAP13, AKAP17A, AKIRIN1, AKNA, AKNAD1, AKR1E2, AKT1S1, ALAS1, ALDH1L2, ALDH4A1, ALDH9A1, ALG1, ALG5, ALG6, ALKBH7, ALOX5AP, ALPK1, ALPK2, ALPL,
AMDHD2, AMOTL1, AMTN, ANAPC1, ANAPC16, ANAPC4, ANAPC7, ANKAR, ANKH, ANKMY2, ANKRD11, ANKRD12, ANKRD13B, ANKRD16, ANKRD27, ANKRD30B, ANKRD30BL, ANKRD33B, ANKRD36B, ANKRD52, ANKRD53, ANKRD55, ANKRD6, ANKRD62, ANKS1B,
ANKS3, ANO1, ANO5, ANO9, ANP32E, ANPEP, ANXA6, ANXA7, AOAH, AOPEP, AP1S2, AP1S3, AP2A2, AP2B1, AP5B1, APAF1, APBA3, APBB1IP, APBB2, APLP1, APOBEC3D, APOBEC3F, APOL2, APOL4, APOLD1,
APOM, APPL1, AQR, AR, ARAF, ARF5, ARFGAP2, ARFGAP3, ARFRP1, ARHGAP11B, ARHGAP22, ARHGAP23, ARHGAP25, ARHGAP33, ARHGAP35, ARHGAP39, ARHGAP4, ARHGAP40, ARHGAP9, ARHGEF1, ARHGEF10, ARHGEF16, ARHGEF19, ARHGEF2, ARHGEF25,
ARHGEF26, ARHGEF6, ARID1A, ARID1B, ARID2, ARID3A, ARID4A, ARID4B, ARL5C, ARL6, ARMC10, ARMC3, ARMC9, ARMCX4, ARMH1, ARPP21, ARSF, ASAP3, ASB18, ASB2, ASCC3, ASH2L, ASPHD2, ASPM, ASPSCR1,
ASTL, ASTN2, ATAD2, ATAD3A, ATAD3B, ATAD3C, ATAD5, ATAT1, ATF5, ATF6, ATG2A, ATG2B, ATG9A, ATG9B, ATM, ATP10D, ATP12A, ATP13A1, ATP13A2, ATP1B3, ATP6V1C1, ATP7B, ATP9A, ATPAF1, ATR,
ATRN, ATXN3, ATXN7L1, ATXN7L2, AURKA, AURKB, AUTS2, AVEN, AVPI1, AXIN2, B3GALNT1, B4GALNT2, B4GALNT3, B4GALT2, B4GALT5, BAIAP2L2, BAMBI, BANCR, BANK1, BAP1, BATF3, BAX, BAZ1B, BAZ2B, BCAR1,
BCAS1, BCAS2, BCAT1, BCCIP, BCL10, BCL11A, BCL2, BCL2L11, BCO1, BCR, BICD1, BIN3, BIRC6, BLTP1, BLTP2, BMP1, BMP2, BMP5, BMP8A, BMPER, BMS1, BNIP3L, BNIPL, BOC, BORA,
BORCS5, BPIFA2, BRCA2, BRD2, BRD3OS, BRD7, BRD8, BRD9, BRDT, BRF1, BRICD5, BST1, BTAF1, BTBD7, BTBD9, BTN3A2, BTNL8, BUB1, BUB1B, BUD23, BYSL, C10orf53, C10orf71, C12orf56, C12orf75,
C14orf39, C16orf96, C18orf63, C19orf53, C1orf122, C1orf141, C1orf54, C1orf87, C1orf94, C22orf42, C4orf46, C6orf118, C7orf33, C8orf33, C8orf58, C9orf43, CA7, CABIN1, CACNA2D4, CACNG1, CACNG6, CACNG7, CADM1, CADPS2, CALCB,
CALHM3, CALN1, CAMSAP1, CAND2, CAPN13, CAPN14, CAPN6, CAPZA1, CARD16, CARD8-AS1, CARMIL2, CARS1, CASD1, CASP1, CASP6, CASP9, CASQ2, CAST, CASTOR1, CATSPER4, CATSPERB, CATSPERQ, CAVIN4, CBARP, CBL,
CBLN2, CBX2, CBY1, CC2D1B, CCAR1, CCDC136, CCDC137, CCDC14, CCDC15, CCDC154, CCDC170, CCDC171, CCDC18, CCDC27, CCDC30, CCDC40, CCDC57, CCDC62, CCDC63, CCDC68, CCDC7, CCDC90B, CCHCR1, CCL25, CCNA1,
CCNB1IP1, CCND2, CCSER1, CCT2, CCT3, CCT4, CD109, CD151, CD207, CD22, CD3D, CDA, CDC16, CDC20B, CDC25A, CDC25B, CDC25C, CDC27, CDC42BPA, CDC42BPG, CDC5L, CDC7, CDCA5, CDCA7, CDCP1,
CDH11, CDH12, CDH15, CDH17, CDH22, CDH4, CDHR1, CDHR2, CDK1, CDK10, CDK11B, CDK12, CDK19, CDK2, CDK4, CDK5, CDK7, CDKL1, CDKN2C, CDKN3, CDS2, CEACAM21, CEBPG, CECR2, CEL
